GO term: negative regulation of developmental process
Species: Sus scrofa
Database: Gene Ontology annotations
Description: Any process that stops, prevents or reduces the rate or extent of development, the biological process whose specific outcome is the progression of an organism over time from an initial condition (e.g. a zygote, or a young adult) to a later condition (e.g. a multicellular animal or an aged adult).
Identifier: GO:0051093
Synonyms: down regulation of developmental process; down-regulation of developmental process; downregulation of developmental process
Parent terms: is a negative regulation of biological process; is a regulation of developmental process
Regulates: negatively regulates developmental process
Child terms with annotated genes: negative regulation of germinal center formation (2); negative regulation of Wnt signaling pathway involved in heart development (1); negative regulation of mitochondrial fusion (7); negative regulation of cell differentiation (295); negative regulation of epidermis development (4); negative regulation of isotype switching (1); negative regulation of embryonic development (1); negative regulation of muscle organ development (5); negative regulation of developmental growth (21); negative regulation of hair follicle development (2); negative regulation of nervous system development (39); negative regulation of blood vessel remodeling (1); negative regulation of dendritic spine development (2); negative regulation of cartilage development (14); negative regulation of biomineral tissue development (17); negative regulation of neuron projection regeneration (5); negative regulation of kidney development (2); negative regulation of mitochondrial fission (1); negative regulation of pre-B cell receptor expression (1); negative regulation of bone trabecula formation (1); negative regulation of vasculature development (62); negative regulation of lymphangiogenesis (1); negative regulation of muscle tissue development (4); negative regulation of stem cell population maintenance (2); negative regulation of bone development (2); negative regulation of adipose tissue development (2); negative regulation of morphogenesis of an epithelium (4); negative regulation of gonad development (4); negative regulation of dendrite development (4); negative regulation of synapse maturation (2); negative regulation of ovarian follicle development (2); negative regulation of mesoderm development (1); negative regulation of lamellipodium morphogenesis (2); negative regulation of mesenchymal cell proliferation involved in lung development (1)
Aspect: biological process
Further genes annotated only to more specific terms: 404
Evidence codes: IEA electronic annotation

Genes annotated directly: involved in, IEA (5):
GSK3A, GSK3B, SIRT2, PTEN, MECP2
